Organism: Drosophila melanogaster
Source: FlyEnrichr library GO Biological Process GeneRIF Predicted zscore
Set type: genes predicted for the term from their co-expression with genes already linked to it

Genes (99):
- PlexB (Plexin B)
- esn (espinas)
- Gfat1 (Glutamine:fructose-6-phosphate aminotransferase 1)
- wg (wingless)
- salm (spalt major)
- emc (extra macrochaetae)
- shf (shifted)
- Cad96Ca (Cadherin 96Ca)
- ara (araucan)
- trn (tartan)
- Inx3 (Innexin 3)
- fz2 (frizzled 2)
- dpp (decapentaplegic)
- rols (rolling pebbles)
- Ncc69 (sodium chloride cotransporter 69)
- dally (division abnormally delayed)
- Ten-a (Tenascin accessory)
- Cirl (Calcium-independent receptor for alpha-latrotoxin)
- ft (fat)
- tsl (torso-like)
- Dlish (Dachs ligand with SH3s)
- Ser (Serrate)
- drl (derailed)
- so (sine oculis)
- grn (grain)
- bowl (brother of odd with entrails limited)
- wit (wishful thinking)
- Dll (Distal-less)
- qsm (quasimodo)
- ab (abrupt)
- Dad (Daughters against dpp)
- zfh2 (Zn finger homeodomain 2)
- numb (numb)
- TBPH (TAR DNA-binding protein-43 homolog)
- Sema2b (Semaphorin 2b)
- wnd (wallenda)
- fw (furrowed)
- Nrg (Neuroglian)
- ci (cubitus interruptus)
- ss (spineless)
- Cad99C (Cadherin 99C)
- fj (four-jointed)
- hth (homothorax)
- rst (roughest)
- noc (no ocelli)
- heph (hephaestus)
- Psi (P-element somatic inhibitor)
- modSP (modular serine protease)
- en (engrailed)
- kkv (krotzkopf verkehrt)
- Cip4 (Cdc42-interacting protein 4)
- fng (fringe)
- elB (elbow B)
- Act5C (Actin 5C)
- pk (prickle)
- Nrx-IV (Neurexin IV)
- PKD (Protein Kinase D)
- ths (thisbe)
- vg (vestigial)
- shg (shotgun)
- ogre (optic ganglion reduced)
- knk (knickkopf)
- mirr (mirror)
- ec (echinus)
- vari (varicose)
- tkv (thickveins)
- ed (echinoid)
- Fas3 (Fasciclin 3)
- Gli (Gliotactin)
- dac (dachshund)
- Egfr (Epidermal growth factor receptor)
- sick (sickie)
- sinu (sinuous)
- stan (starry night)
- B-H1 (BarH1)
- uif (uninflatable)
- Eph (Eph receptor tyrosine kinase)
- mth (methuselah)
- beta-Spec (beta Spectrin)
- ltl (larval translucida)
- ds (dachsous)
- sano (serrano)
- AGO1 (Argonaute-1)
- GNBP3 (Gram-negative bacteria binding protein 3)
- hh (hedgehog)
- hbs (hibris)
- Toll-7 (Toll-7)
- sas (stranded at second)
- eyg (eyegone)
- ihog (interference hedgehog)
- 18w (18 wheeler)
- TfAP-2 (Transcription factor AP-2)
- salr (spalt-related)
- tnc (tenectin)
- Inx2 (Innexin 2)
- grh (grainy head)
- lbl (ladybird late)
- rn (rotund)
- gukh (GUK-holder)

Set: appendage morphogenesis (GO:0035107)
